Organism: Homo sapiens
Source: Rat Genome Database disease ontology annotations
Evidence codes: IAGP association of genotype and phenotype; ISS sequence or structural similarity

Genes annotated directly (2):
- MLC1 (modulator of VRAC current 1): IAGP from ClinVar; IAGP from OMIM; IAGP from ClinVar PMID:11254442; 15 more
- HEPACAM (hepatic and glial cell adhesion molecule): IAGP from ClinVar; IAGP from ClinVar PMID:25741868

Disease: megalencephalic leukoencephalopathy with subcortical cysts 1
A megalencephalic leukoencephalopathy with subcortical cysts characterized by early-onset macrocephaly and delayed-onset neurologic deterioration, including cerebellar ataxia, spasticity, epilepsy, and mild cognitive decline, that has material basis in homozygous or compound heterozygous mutation in the MLC1 gene on chromosome 22q13.
Identifier: DOID:0080316
Synonyms: MLC1; MLC1-RELATED CONDITION; Van Der Knaap disease
Parent terms: is a autosomal recessive disease; is a megalencephalic leukoencephalopathy with subcortical cysts
